Ets domain transcription factors (ETSTF)
Drosophila melanogaster, FlyBase gene groups

Identifier: FBgg0000772
Parent terms: subgroup of Transcription factors (TFS)

Members (8):
aop Eip74EF Ets21C Ets65A Ets96B Ets97D Ets98B pnt
